GOBP_REGULATION_OF_POSTSYNAPTIC_NEUROTRANSMITTER_RECEPTOR_INTERNALIZATION
Homo sapiens, MSigDB 2026.2.Hs, GO biological process

regulation of postsynaptic neurotransmitter receptor internalization

Exact source: GO:0099149

Members (28):
- ARC (activity regulated cytoskeleton associated protein)
- ATAD1 (ATPase family AAA domain containing 1)
- DRD4 (dopamine receptor D4)
- EFNB2 (ephrin B2)
- GSG1L (GSG1 like)
- HIP1 (huntingtin interacting protein 1)
- HPCA (hippocalcin)
- IQSEC1 (IQ motif and Sec7 domain ArfGEF 1)
- IQSEC2 (IQ motif and Sec7 domain ArfGEF 2)
- IQSEC3 (IQ motif and Sec7 domain ArfGEF 3)
- ITGB3 (integrin subunit beta 3)
- LPAR1 (lysophosphatidic acid receptor 1)
- MDM2 (MDM2 proto-oncogene)
- NCDN (neurochondrin)
- NRG1 (neuregulin 1)
- NUMB (NUMB endocytic adaptor protein)
- OPHN1 (oligophrenin 1)
- PIP5K1C (phosphatidylinositol-4-phosphate 5-kinase type 1 gamma)
- PPP3R1 (protein phosphatase 3 regulatory subunit B, alpha)
- RABEP1 (rabaptin, RAB GTPase binding effector protein 1)
- RALA (RAS like proto-oncogene A)
- RNF216 (ring finger protein 216)
- SUSD4 (sushi domain containing 4)
- SYT17 (synaptotagmin 17)
- TAMALIN (trafficking regulator and scaffold protein tamalin)
- USP46 (ubiquitin specific peptidase 46)
- USP6 (ubiquitin specific peptidase 6)
- VAC14 (VAC14 component of PIKFYVE complex)
